alpha DNA polymerase:primase complex (GO:0005658)
Caenorhabditis elegans, WormEnrichr library GO Cellular Component AutoRIF Predicted zscore

Set type: genes predicted for the term from their co-expression with genes already linked to it

Genes (200):
abi-1, act-2, aldo-2, aly-2, ani-1, aph-1, ari-1.4, arle-14, bath-42, bub-3, C05C10.5, C08F8.3, C17E7.4, C49F5.6, C50E3.5, capg-2, cdc-25.1, cdk-1, cdl-1, cec-3, ceh-83, cfim-2, cids-2, clec-87, clec-91,
cmt-1, cyb-1, cyk-4, daz-1, dnsn-1, drsh-1, dsb-1, dsb-2, dscc-1, dsh-2, dut-1, dvc-1, EEED8.3, efl-1, ekl-5, ent-1, era-1, ergo-1, eri-5, F10E9.3, F14D7.2, F14H3.3, F14H3.4, F14H3.5, F23D12.2,
F25H8.2, F26A1.1, F26G5.1, F40F8.11, F41G3.6, F48A11.4, fbxl-2, fzy-1, gex-5, gld-3, glp-1, gmpr-1, gon-14, gpd-1, gpd-4, gphr-1, gyg-2, H04M03.3, hda-1, hil-4, hil-5, hinf-1, hsr-9, icp-1, ifet-1,
ify-1, ints-7, inx-22, isw-1, K03B4.2, K04F10.7, K08F9.4, K09E3.7, lag-1, larp-5, lem-3, lex-1, lin-53, lin-54, lmn-1, lrr-1, M151.7, madf-6, mbtr-1, mcm-10, mcm-2, mcm-3, mcm-4, mcm-6, mcm-7,
mdt-8, meg-1, meg-2, meg-3, meg-4, mes-1, mex-1, mex-5, mex-6, mip-2, mis-12, mom-2, mrg-1, nasp-2, npp-19, oma-2, orc-1, orc-3, orc-4, otub-4, paa-1, pafo-1, pash-1, patr-1, pcn-1,
picc-1, pid-3, plk-1, pos-1, pqn-59, pri-2, ptr-2, puf-6, puf-7, R05D3.8, R05G9.3, R07E4.5, rad-51, ran-1, rcor-1, rfc-3, rgs-8.1, rgs-8.2, rif-1.1, rnp-5, rnr-1, rpa-1, rsa-1, samp-1, sas-5,
set-22, sgo-1, sip-1, skp-1, slc-17.2, slx-1, spd-2, spn-4, srgp-1, sumv-1, sun-1, swsn-2.2, T04D3.5, T05F1.2, T07F8.4, T09B9.1, T19H12.2, T28D9.4, taf-6.1, tba-1, tba-2, tbb-1, tbp-1, tbx-36, tftc-3,
tlf-1, tlk-1, trcs-2, ttc-5, tyms-1, ubq-1, ulp-2, ung-1, usip-1, vps-39, W03C9.2, W06B4.1, W06D11.1, wapl-1, wdr-5.1, wdr-5.3, wee-1.3, Y106G6H.6, Y18D10A.11, Y37E11AL.3, Y45G5AM.7, Y67H2A.10, Y69A2AR.1, zen-4, zif-1
